Organism: Caenorhabditis elegans
Source: WormEnrichr library GO Biological Process AutoRIF Predicted zscore
Set type: genes predicted for the term from their co-expression with genes already linked to it

Genes (200):
aagr-1, aagr-2, abt-4, AC3.5, acds-10, acer-1, acl-7, aco-2, acox-1.1, acox-1.4, acox-1.6, acox-3, acs-14, acs-22, acs-5, ads-1, adt-2, alh-1, alh-12, alh-3, alh-8, ampd-1, apy-1, asp-2, asp-5,
atn-1, azin-1, B0303.11, B0395.3, bas-1, bcat-1, best-14, C05D12.3, C05D2.8, C14H10.3, C18B2.5, C18E9.9, C23H3.2, catp-7, cept-1, cest-25, clec-160, clh-1, cnnm-2, cpna-1, cpt-2, cpz-2, csq-1, ctl-2, ctsa-3.1,
daf-22, dct-6, dec-7, del-6, dhcr-24, dhs-28, dhs-3, elo-1, eppl-1, erm-1, exc-15, F25E5.8, F32D8.12, F35C8.5, F38B6.4, F41C6.7, F42G2.2, F46H5.7, F55H12.3, F56D5.6, F56F10.1, far-8, fard-1, fat-2, fat-4,
fat-6, fbp-1, fshr-1, gas-1, gba-1, gcp-2.1, gcst-1, gei-1, ges-1, glt-1, gob-1, got-1.2, gpd-2, gpd-3, gpdh-3, gta-1, hacl-1, haf-4, haf-9, hir-1, hmit-1.3, hpd-1, hpo-34, hrg-11.3, hum-8,
idhg-2, inx-16, ipgm-1, ipla-7, irg-7, itx-1, K02D10.1, K02F3.2, klf-1, kola-2, kola-5, lbp-6, lec-5, lonp-2, lys-8, maph-1.1, math-26, mct-3, mdh-1, mop-25.1, mxl-3, nep-22, nhr-27, nhr-5, nhr-80,
nkb-3, nrfl-1, nspg-13, oac-46, pacs-1, pbo-4, pck-2, pcp-1, pcp-3, pfas-1, pgm-1, pgm-2, pgp-3, plc-2, pmp-2, pmp-4, pmp-5, pmt-1, pmt-2, pod-2, ptr-13, ptr-14, ptr-21, ptr-24, ptr-8,
pyc-1, R07E3.1, R09H10.5, R31.2, ras-2, rskn-2, scav-1, sma-10, smd-1, smp-2, spig-11, spl-1, sptl-1, srdh-1, T02C5.1, T08B1.1, T10B5.7, T21C9.6, T28F3.8, tald-1, tdo-2, tep-1, tmem-135, tpi-1, tps-2,
trak-1, tre-4, ttr-18, ttr-46, tyr-1, tyr-4, tyr-6, ugt-17, unc-27, unk-1, vha-11, vha-6, Y32F6A.4, Y32F6B.1, Y37D8A.2, Y38F2AR.12, Y43C5A.2, Y47G6A.5, Y54F10AM.8, Y70G10A.3, Y73B6BL.31, Y7A5A.1, zipt-2.1, ZK1321.4, zmp-4

Gene set: acyl-CoA metabolic process (GO:0006637)
